Gene list: PMC3043245__F3
Species: Homo sapiens
Database: Harmonizome dataset PFOCR Pathway Figure Associations 2024
Description: Signalling between p53 and the IGF-AKT-mTORC1 pathway (Pathway Figure Optical Character Recognition, )
Study: PMC3043245
Link: https://pfocr.wikipathways.org/figures/PMC3043245__F3.html
Set type: pathway
Association: protein-pathway associations extracted from figures in published literature
Measurement: association by literature curation

Genes (7):
ATM, IGFBP3, MDM2, PTEN, RHEB, TSC1, TSC2
